Organism: Canis lupus familiaris
Source: Gene Ontology annotations
Aspect: biological process
Evidence codes: IBA biological aspect of ancestor; IEA electronic annotation

Genes annotated directly (1):
- CLEC16A (C-type lectin domain containing 16A): involved in, IBA; IEA

Genes annotated directly: involved in, IEA (12):
CHMP1A CHMP2A CHMP2B CHMP3 CHMP4A CHMP4B CHMP4C CHMP5 CHMP7 NDFIP1 NDFIP2 VIPAS39

Genes annotated directly: involved in, IBA (4):
CCZ1, VPS51, ATP6V0D2, ATP6V0D1

Further genes annotated to more specific terms (119):
SORL1, CACNG5, RAB7B, SCARB2, VPS13C, VPS13A, CACNG4, MON1A, MGRN1, VPS4A, RUFY4, GNPTAB, SLC30A3, TRAK1, DCTN1, LAMP1, AP2M1, LEPROT, PRKN, TPCN2, MVB12A, PIK3R4, VPS37D, NBR1, VPS25,
PLEKHF1, CACNG2, ZFYVE16, CLN3, A0A8I3S365, DTX3L, VPS37C, SMURF1, RHOB, PXK, NPC1, VPS35, AP3S2, VPS8, HOOK3, PTPN23, SORT1, AP1M2, TMEM106B, STBD1, OSBPL1A, STAM, CLU, LAMP2, VPS41,
BECN1, HOOK1, CACNG8, GGA3, EPG5, SNAPIN, VTI1A, TSG101, CACNG3, VPS37A, VPS52, SLC45A1, PINK1, GAK, SLC17A9, GID4, HGSNAT, AP3S1, LEPROTL1, AP3M1, A0A8I3S1W0, NEDD4, TGFBRAP1, AP4M1, RILP,
SNX16, VCP, VPS28, VPS33A, EHD3, A0A8I3MYL0, C9orf72, RAB29, VPS16, VPS37B, MON1B, CCDC91, VPS54, HOOK2, AP3D1, ANKFY1, IGF2R, SNX32, VPS53, HGS, M6PR, BECN2, VTA1, RAB7A, VAMP7,
VPS18, FHIP1B, PLEKHF2, AP3M2, LYST, VTI1B, ARL8B, SNF8, ARL8A, MON2, ATP13A2, RAB38, RAB32, CACNG7, PSAP, LOC119866770, RAB12, AKTIP, VPS36

GO term: vacuolar transport
The directed movement of substances into, out of or within a vacuole.
Identifier: GO:0007034
Parent terms: is a intracellular transport
Child terms with annotated genes: protein targeting to vacuole (32); Golgi to vacuole transport (21); lysosomal transport (91); late endosome to vacuole transport (22)
